# fibrillary astrocytoma

Organism: Drosophila melanogaster
Source: Alliance of Genome Resources disease annotations
Evidence codes: IEA electronic annotation

A malignant astrocytoma that is characterized as a low grade astrocytoma and has material basis in neoplastic astrocytes.

Associated genes (1):
- Ras85D (Ras oncogene at 85D): marker via orthology, IEA based on KRAS (Hsa)

Identifier: DOID:6726
Synonyms: fibrillary astrocytic tumors; fibrillary astrocytomas; fibrous astrocytoma
Parent terms: is a malignant astrocytoma
